Hyperphosphatemia
Homo sapiens, Comparative Toxicogenomics Database

Identifier: MESH:D054559

Marker or mechanism genes (4):
- FGF23 (fibroblast growth factor 23): PMID 17710231
- GALNT3 (polypeptide N-acetylgalactosaminyltransferase 3): PMID 17710231
- KL (klotho): PMID 17710231
- PTH (parathyroid hormone): PMID 12399635
